# chromatin remodeling at centromere

Organism: Homo sapiens
Source: Harmonizome dataset GO Biological Process Annotations 2015
Set type: biological process

Dynamic structural changes in centromeric DNA. (Gene Ontology, GO_0031055)

Genes (29):
HJURP RSF1 CENPP CENPN ITGB3BP CENPT MIS18BP1 CENPA CENPO RBBP7 CENPH CENPM STRA13 NPM1 CENPU KNL1 HELLS CENPW RBBP4 CENPL RUVBL1 SMARCA5 CENPK MIS18A CENPV
CENPQ CENPI CENPC OIP5

Link: http://amigo.geneontology.org/amigo/term/GO:0031055
